Compound: N-(2-OXOTETRAHYDROFURAN-3-YL)OCTANAMIDE
Species: Homo sapiens
Database: Probes & Drugs

Targets (4):
- LUXR: biochemical pActivity 6.11
- TAS2R14 (taste 2 receptor member 14): agonist; biochemical pActivity 4.71
- LASR: biochemical pActivity 6.12
- TRAR: biochemical pActivity 6.11
